acetylcholine-gated channel complex
Homo sapiens, Harmonizome dataset COMPARTMENTS Curated Protein Localization Evidence Scores

A homo- or hetero-pentameric protein complex that forms a transmembrane channel through which ions may pass in response to acetylcholine binding. (Gene Ontology, GO_0005892)

Set type: cellular component
Association: protein-cellular component associations by integrating evidence from manual literature curation
Measurement: association by literature curation

Genes (17):
- CHRNA4 (cholinergic receptor nicotinic alpha 4 subunit)
- CHRNB4 (cholinergic receptor nicotinic beta 4 subunit)
- CHRNB2 (cholinergic receptor nicotinic beta 2 subunit)
- CHRFAM7A (CHRNA7 (exons 5-10) and FAM7A (exons A-E) fusion)
- CHRNA3 (cholinergic receptor nicotinic alpha 3 subunit)
- CHRNA2 (cholinergic receptor nicotinic alpha 2 subunit)
- CHRNA7 (cholinergic receptor nicotinic alpha 7 subunit)
- CHRNA6 (cholinergic receptor nicotinic alpha 6 subunit)
- CHRNE (cholinergic receptor nicotinic epsilon subunit)
- CHRNB1 (cholinergic receptor nicotinic beta 1 subunit)
- CHRNB3 (cholinergic receptor nicotinic beta 3 subunit)
- CHRND (cholinergic receptor nicotinic delta subunit)
- CHRNA5 (cholinergic receptor nicotinic alpha 5 subunit)
- CHRNA1 (cholinergic receptor nicotinic alpha 1 subunit)
- STXBP5 (syntaxin binding protein 5)
- CHRNG (cholinergic receptor nicotinic gamma subunit)
- CHRNA9 (cholinergic receptor nicotinic alpha 9 subunit)
